# YBX3 (Y-box binding protein 3)

Organism: Homo sapiens
Source: ChEA3 tissue library, other lower GI
Content: genes co-expressed with the factor in samples of this tissue

Co-expressed genes (300):
LTBR, LIMK2, APOL1, DDX52, SLC60A1, METAP2, DYNC1I2, C6orf141, TNFAIP2, UPF2, DSTN, ZNF556, CD200, GPAA1P2, LDLRAD2, C2CD4B, TRAPPC5, RASEF, ERICH1, ORC6, DHRS3, ACOT9, LARP1B, KCNK6, TTPAL,
ATAD3C, EIF5B, POLR1C, ACKR1, ID1, CEBPD, DDX27, FAM177A1, CDK11A, HEBP2, AC019109.1, SNX29, AP1M1, BRD3, METTL21A, P2RX5-TAX1BP3, GBP1P1, MTDH, CD28, CEP104, NSRP1, BBOF1, PAX8, HNRNPM, DDX51,
CLCF1, RAB13, DEPP1, PRXL2C, EIF3J, KLF6, PILRB, AC025335.1, C5AR2, ZRSR2, ZNF500, HYAL2, SELENOS, B4GALNT3, RETREG1, C4BPA, GADD45A, YTHDC1, WHAMM, HSPBP1, DHFR2, BRD4, TUBGCP2, IRX3, MEMO1,
RP11-383F6.1, DDX21, OPA3, MAFF, OPRD1, MRPL41, LEO1, MTCO2P22, BACE2, FRMPD1, RNPC3, PUS1, RP11-192H23.4, RP11-570L14.1, PLAAT3, DNAAF1, MTG2, PHYHIPL, SNX22, NNMT, DUSP23, LRRFIP1, INHBB, TIMM50, GEMIN6,
CWC25, HINT3, GARRE1, EXPH5, CLIP1, DRAXIN, AC069542.1, SLC35E3, SMARCA4, RP1-34L19.1, IFT54, BRICD5, SYAP1, EMX2, FBXW10, PRRG3, PROSER2, PLXNA3, GADD45GIP1, NMT1, RPL32P3, DEGS1, AIMP1, SPRYD4, CXorf38,
AHI1, MRNIP, APOL2, AC110926.4, BNIPL, CICP27, NUPR1, TBX6, SLC26A8, CCR4, PNPT1, MEFV, ARHGEF35, GPX1, MITD1, BTBD7P1, MMACHC, CLPTM1L, RP11-1223D19.1, CXCL14, PI4KB, CMTM7, ORAI2, SLAMF6, ATG9B,
GATD1, TRIM73, MFSD12, VWA1, SEC62, GDPGP1, CABP4, DYNC2I1, TAF1D, AL928654.7, SYF2, HMGB1P5, DOCK8-AS1, FAM133B, C15orf40, RP4-569D19.5, CFDP1, YIPF4, TMEM266, DDX46, ZMYND8, NPIPB3, KLK11, GFOD2, FAM110D,
SH2D3A, HRK, LIMS4, SNRNP35, NOP58, CDHR4, ELOCP33, NRDE2, PHACTR4, PDCD11, SYTL1, DPP9, UBXN11, CEP126, RABL2B, SP140L, GNPTG, ANKRD11, ERC2, AC073065.3, ZBTB25, PLEKHM2, RAPGEF3, ADGRF1, HDAC7,
HAP1, TLCD2, ARHGAP8, PDAP1, MYT1L, RAB40B, PDCD5, BAIAP3, ANKS3, PAX2, RPS6KA5, NHERF2, RP11-566K19.12, TMEM134, BEST1, MUM1, STAG3L2, FAM167B, TTYH1, RBFOX3, SNRNP27, ADM5, TCF23, MPHOSPH8, CYP1A2,
CYP4B1, ZNF821, MTF1, RP11-217O12.1, NDUFV3, MAGI1, RAC1, CNR2, KRCC1, RAD9A, C3orf62, RPF1, ABCB8, WASH6P, ZC3H12D, TRAPPC2, TANGO2, BBS5, ZNF791, RALBP1, ATP5ME, EIF3CL, ZNF382, EIF2S2, CBX3,
KRT7, LAIR1, RILPL1, CFAP97D1, E4F1, POU5F1, GNB2, RSRC2, HSPA1A, TCF25, DMWD, SH3BP2, AIRIM, WDR13, SERPING1, METTL2B, FADS3, RP11-346I3.2, CCL14, RBM34, POLR1G, PSMD14, SFSWAP, INO80B, LYPD5,
TSPAN1, SLC16A3, PSPN, HRH4, ATP6V1C2, RHEX, ATP1A4, CHST12, ABCF1, CCDC174, LETM2, PMS2P1, C17orf75, TRUB2, HNF1B, CA5A, COQ4, SOX18, BNIP3P28, KDM4B, RHPN2, RPS6KA2, ARHGEF38, SAFB2, CFAP251
